# leptomycin B binding

Organism: Rattus norvegicus
Source: Gene Ontology annotations
Aspect: molecular function
Evidence codes: ISO sequence orthology

Binding to leptomycin B.

Genes annotated directly (1):
- Id3 (inhibitor of DNA binding 3): enables, ISO

Identifier: GO:1901707
Parent terms: is a fatty acid binding; is a heterocyclic compound binding
